perioperative
Homo sapiens, Harmonizome dataset GeneRIF Biological Term Annotations

Set type: biological term
Association: gene-biological term associations from literature-supported statements describing functions of genes
Measurement: association by literature curation

Genes (26):
- CFH (complement factor H)
- IL18 (interleukin 18)
- RHD (Rh blood group D antigen)
- F5 (coagulation factor V)
- PROC (protein C, inactivator of coagulation factors Va and VIIIa)
- TNNI3 (troponin I3, cardiac type)
- NPPA (natriuretic peptide A)
- ALB (albumin)
- CRP (C-reactive protein)
- TNF (tumor necrosis factor)
- F13A1 (coagulation factor XIII A chain)
- TTR (transthyretin)
- TNNT2 (troponin T2, cardiac type)
- IL17A (interleukin 17A)
- PF4 (platelet factor 4)
- TLR4 (toll like receptor 4)
- IL1B (interleukin 1 beta)
- P2RY12 (purinergic receptor P2Y12)
- CTF1 (cardiotrophin 1)
- KCNK3 (potassium two pore domain channel subfamily K member 3)
- TLR2 (toll like receptor 2)
- HSPD1 (heat shock protein family D (Hsp60) member 1)
- CALCA (calcitonin related polypeptide alpha)
- LCN2 (lipocalin 2)
- CCND1 (cyclin D1)
- NPPB (natriuretic peptide B)
